Transcription factor: ERF11 (AT1G28370)
Species: Arabidopsis thaliana
Database: AGRIS AtRegNet

Confirmed direct targets, PMID 25533953 (1):
- IRX6 (COBRA-like extracellular glycosyl-phosphatidyl inositol-anchored protein family)
